response to stress
Schizosaccharomyces pombe, Gene Ontology annotations

Any process that results in a change in state or activity of a cell or an organism (in terms of movement, secretion, enzyme production, gene expression, etc.) as a result of a disturbance in organismal or cellular homeostasis, usually, but not necessarily, exogenous (e.g. temperature, humidity, ionizing radiation).

Identifier: GO:0006950
Parent terms: is a response to stimulus
Child terms with annotated genes: response to hypoxia (4); response to osmotic stress (17); response to oxidative stress (48); response to sterol depletion (16); response to heat (13); negative regulation of translational initiation in response to stress (6); cellular response to stress (464); response to topologically incorrect protein (34); response to starvation (49); response to nitrosative stress (2); stress response to metal ion (9)
Aspect: biological process
Further genes annotated only to more specific terms: 476
Evidence codes: IEA electronic annotation

Genes annotated directly: involved in, IEA (8):
fra2 cgs1 hri1 der1 hri2 SPOM_SPBC19G7.04 pmk1 SPOM_SPAC1687.17C
